Phenotype: sensitive to valproic acid (part 2 of 3)
Species: Schizosaccharomyces pombe
Database: PomBase single-locus phenotype annotations
Description: A phenotype observed in the vegetative growth phase of the life cycle in which cells show increased sensitivity to valproic acid. Cells stop growing (and may die) at a concentration of valproic acid that allows wild type cells to grow.
Identifier: FYPO:0000115
Synonyms: hypersensitive to valproic acid; sensitive to valproic acid during vegetative growth
Parent terms: is a increased sensitivity to chemical during vegetative growth

Genes whose perturbation gives this phenotype, continued:
- atf1: atf1delta (deletion, cell growth assay) PMID:37787768
- SPOM_SPBC1778.09 (GTPase-activating protein): SPBC1778.09delta (deletion, cell growth assay) PMID:37787768
- pfl8 (glycoprotein): pfl8delta (deletion, cell growth assay) PMID:34984977
- SPOM_SPCC1494.08C: SPCC1494.08cdelta (deletion, cell viability assay) PMID:34984977; SPCC1494.08cdelta (deletion, cell growth assay) PMID:37787768
- pof15: pof15delta (deletion, cell growth assay) PMID:37787768
- hrp1: hrp1delta (deletion, cell growth assay) PMID:37787768
- rpb9: rpb9delta (deletion, cell growth assay) PMID:23861937
- epr1: epr1delta (deletion, cell growth assay) PMID:37787768
- did4: did4delta (deletion, cell growth assay) PMID:37787768
- skb5: skb5delta (deletion, cell growth assay) PMID:37787768
- mug14: mug14delta (deletion, cell growth assay) PMID:23861937
- ckb2: ckb2delta (deletion, cell growth assay) PMID:37787768
- ain1: ain1delta (deletion, cell growth assay) PMID:37787768
- qcr2: qcr2delta (deletion, cell growth assay) PMID:37787768
- ura1: ura1delta (deletion, cell growth assay) PMID:37787768
- tif308: tif308delta (deletion, cell viability assay) PMID:34984977
- SPOM_SPAC1F12.10C: SPAC1F12.10cdelta (deletion, cell growth assay) PMID:37787768
- vps17: vps17delta (deletion, cell growth assay) PMID:37787768
- gsf1: gsf1delta (deletion, cell growth assay) PMID:37787768; gsf1delta (deletion, cell growth assay) PMID:23861937
- nxt3 (ubiquitin protease cofactor Nxt3): nxt3delta (deletion, cell growth assay) PMID:37787768
- ski3: ski3delta (deletion, cell growth assay) PMID:37787768
- csc4: csc4delta (deletion, cell growth assay) PMID:37787768
- mpa1: mpa1delta (deletion, cell growth assay) PMID:37787768
- mug86: mug86delta (deletion, cell growth assay) PMID:23861937
- his6: his6delta (deletion, cell growth assay) PMID:37787768
- gpd2: gpd2delta (deletion, cell viability assay) PMID:34984977; gpd2delta (deletion, cell growth assay) PMID:37787768
- efc25: efc25delta (deletion, cell growth assay) PMID:37787768
- kgd1: kgd1delta (deletion, cell growth assay) PMID:34984977; kgd1delta (deletion, cell viability assay) PMID:34984977; kgd1delta (deletion, cell growth assay) PMID:37787768; 1 more
- tma23: tma23delta (deletion, cell growth assay) PMID:37787768; tma23delta (deletion, cell growth assay) PMID:23861937
- eaf7: eaf7delta (deletion, cell growth assay) PMID:37787768
- sti1: sti1delta (deletion, cell growth assay) PMID:37787768
- amo1: amo1delta (deletion, cell growth assay) PMID:37787768
- atp16: atp16delta (deletion, cell growth assay) PMID:37787768
- SPOM_SPCC4F11.03C: SPCC4F11.03cdelta (deletion, cell growth assay) PMID:37787768
- rik1: rik1delta (deletion, cell growth assay) PMID:37787768
- spc34: spc34delta (deletion, cell growth assay) PMID:37787768
- did2: did2delta (deletion, cell growth assay) PMID:37787768
- SPOM_SPCC1620.12C: SPCC1620.12cdelta (deletion, cell growth assay) PMID:37787768
- apm1: apm1delta (deletion, cell growth assay) PMID:23861937; apm1delta (deletion, cell growth assay) PMID:17287531; apm1delta (deletion, cell growth assay) PMID:19624755
- oca2 (serine/threonine protein kinase Oca2): oca2delta (deletion, cell growth assay) PMID:37787768
- rga4: rga4delta (deletion, cell growth assay) PMID:37787768
- srp14: srp14delta (deletion, cell growth assay) PMID:37787768
- vgl1: vgl1delta (deletion, cell growth assay) PMID:37787768
- egd2: egd2delta (deletion, cell growth assay) PMID:37787768
- hus5: hus5delta (deletion, cell growth assay) PMID:37787768; hus5delta (deletion, cell growth assay) PMID:23861937
- pdr16: pdr16delta (deletion, cell growth assay) PMID:37787768
- mim1: mim1delta (deletion, cell growth assay) PMID:37787768
- coq8: coq8delta (deletion, cell growth assay) PMID:37787768
- SPOM_SPBC1198.03C: SPBC1198.03cdelta (deletion, cell growth assay) PMID:23861937
- csn1: csn1delta (deletion, cell growth assay) PMID:23861937
- mso1: mso1delta (deletion, cell growth assay) PMID:37787768; mso1delta (deletion, cell growth assay) PMID:23861937
- tcg1: tcg1delta (deletion, cell growth assay) PMID:37787768
- cul4: cul4delta (deletion, cell growth assay) PMID:37787768
- ash2: ash2delta (deletion, cell growth assay) PMID:37787768; ash2delta (deletion, cell growth assay) PMID:23861937
- pof3 (F-box protein Pof3): pof3delta (deletion, cell growth assay) PMID:37787768
- ale1: ale1delta (deletion, cell growth assay) PMID:37787768
- fab1 (1-phosphatidylinositol-3-phosphate 5-kinase Fab1): fab1delta (deletion, cell growth assay) PMID:37787768
- gpx1: gpx1delta (deletion, cell growth assay) PMID:37787768
- ppr8: ppr8delta (deletion, cell growth assay) PMID:37787768
- top1 (DNA topoisomerase I): top1delta (deletion, cell growth assay) PMID:37787768
- otg2: otg2delta (deletion, cell growth assay) PMID:23861937
- elp4: elp4delta (deletion, cell growth assay) PMID:37787768; elp4delta (deletion, cell growth assay) PMID:23861937
- med13 (mediator complex subunit Med13): med13delta (deletion, cell growth assay) PMID:37787768
- gon7: gon7delta (deletion, cell growth assay) PMID:37787768
- SPOM_SPCC613.03 (calcium ion binding protein): ssp120delta (deletion, cell growth assay) PMID:34984977; ssp120delta (deletion, cell viability assay) PMID:34984977; ssp120delta (deletion, cell growth assay) PMID:37787768; 1 more
- SPOM_SPAC683.03: SPAC683.03delta (deletion, cell growth assay) PMID:37787768
- lat1 (dihydrolipoamide S-acetyltransferase E2 Lat1): lat1delta (deletion, cell growth assay) PMID:37787768
- rpm1: rpm1delta (deletion, cell growth assay) PMID:37787768
- cyb502: cyb502delta (deletion, cell growth assay) PMID:37787768; cyb502delta (deletion, cell growth assay) PMID:23861937
- pdt1: pdt1delta (deletion, cell growth assay) PMID:37787768
- air1: air1delta (deletion, cell growth assay) PMID:37787768
- ade2: ade2delta (deletion, cell growth assay) PMID:37787768
- fsv1: fsv1delta (deletion, cell growth assay) PMID:37787768
- hap2 (Ino80 complex subunit): hap2delta (deletion, cell growth assay) PMID:23861937
- atp12: atp12delta (deletion, cell growth assay) PMID:37787768
- sec28: sec28delta (deletion, cell growth assay) PMID:37787768
- eif21: eif21delta (deletion, cell growth assay) PMID:37787768
- tup12: tup12delta (deletion, cell growth assay) PMID:23861937; tup12delta (deletion, cell growth assay) PMID:37787768
- ade10: ade10delta (deletion, cell growth assay) PMID:37787768
- SPOM_SPBC3E7.09: SPBC3E7.09delta (deletion, cell growth assay) PMID:23861937
- cyk3: cyk3delta (deletion, cell growth assay) PMID:37787768
- res2 (MBF transcription factor complex subunit Res2): res2delta (deletion, cell growth assay) PMID:37787768
- pet1: pet1delta (deletion, cell growth assay) PMID:37787768
- alp7: alp7delta (deletion, cell growth assay) PMID:37787768
- mhf2: mhf2delta (deletion, cell growth assay) PMID:37787768
- atp11 (F1-ATPase chaperone Atp11): atp11delta (deletion, cell growth assay) PMID:37787768
- ftp105: hid1delta (deletion, cell growth assay) PMID:34984977; hid1delta (deletion, cell viability assay) PMID:34984977
- rps2201: rps2201delta (deletion, cell growth assay) PMID:37787768
- lcf1: lcf1delta (deletion, cell viability assay) PMID:34984977
- plb1: plb1delta (deletion, cell growth assay) PMID:34984977; plb1delta (deletion, cell viability assay) PMID:34984977
- elp1: elp1delta (deletion, cell growth assay) PMID:34984977; elp1delta (deletion, cell viability assay) PMID:34984977
- cfh2: cfh2delta (deletion, cell growth assay) PMID:37787768
- SPOM_SPCC569.05C: SPCC569.05cdelta (deletion, cell growth assay) PMID:37787768
- met1: met1delta (deletion, cell growth assay) PMID:37787768
- ubr1: ubr1delta (deletion, cell growth assay) PMID:37787768
- naa20: naa20delta (deletion, cell growth assay) PMID:37787768
- rpp202: rpp202delta (deletion, cell growth assay) PMID:37787768
- atp4: atp4delta (deletion, cell growth assay) PMID:37787768
- gyp10: gyp10delta (deletion, cell growth assay) PMID:37787768
- sua1 (sulfate adenylyltransferase): sua1delta (deletion, cell growth assay) PMID:37787768
- cwf16: cwf16delta (deletion, cell growth assay) PMID:37787768
- cho2 (phosphatidylethanolamine N-methyltransferase Cho2): cho2delta (deletion, cell growth assay) PMID:37787768
- SPOM_SPAC26A3.11: SPAC26A3.11delta (deletion, cell growth assay) PMID:37787768
- sno1: sno1delta (deletion, cell growth assay) PMID:37787768
- npp106: npp106delta (deletion, cell growth assay) PMID:37787768
- ppk14 (serine/threonine protein kinase Ppk14): ppk14delta (deletion, cell growth assay) PMID:37787768
- SPOM_SPAC29E6.09 (uncharacterized protein): SPAC29E6.09delta (deletion, cell growth assay) PMID:37787768
- spo5 (meiotic RNA-binding protein 1): spo5delta (deletion, cell growth assay) PMID:37787768
- mub1: mub1delta (deletion, cell growth assay) PMID:37787768
- ilv1: ilv1delta (deletion, cell growth assay) PMID:37787768
- atg44: atg44delta (deletion, cell growth assay) PMID:37787768
- myo51: myo51delta (deletion, cell growth assay) PMID:37787768
- gyp1: gyp1delta (deletion, cell growth assay) PMID:37787768; gyp1delta (deletion, cell growth assay) PMID:23861937
- spa2: spa2delta (deletion, cell growth assay) PMID:37787768
- pmp1: pmp1delta (deletion, cell growth assay) PMID:37787768
- lam2: lam2delta (deletion, cell growth assay) PMID:23861937
- SPOM_SPCC1259.16: SPCC1259.16delta (deletion, cell growth assay) PMID:37787768
- ryh1: ryh1-i6 (unknown, Not assayed or wild type, cell growth assay) PMID:17287531; ryh1delta (deletion, cell growth assay) PMID:37787768
- mmd1: mmd1delta (deletion, cell growth assay) PMID:23861937
- SPOM_SPAC9G1.07: SPAC9G1.07delta (deletion, cell growth assay) PMID:37787768
- SPOM_SPAC18G6.13 (uncharacterized protein): eas1delta (deletion, cell growth assay) PMID:23861937
- dcd1: dcd1delta (deletion, cell growth assay) PMID:37787768
- swd22: swd22delta (deletion, cell growth assay) PMID:37787768
- med18: med18delta (deletion, cell growth assay) PMID:37787768
- tsr401: tsr401delta (deletion, cell growth assay) PMID:37787768
- pex14: pex14delta (deletion, cell growth assay) PMID:37787768
- ppr1: ppr1delta (deletion, cell growth assay) PMID:37787768
- dot2: dot2delta (deletion, cell growth assay) PMID:37787768
- rps101: rps101delta (deletion, cell growth assay) PMID:37787768
- mid2: mid2delta (deletion, cell growth assay) PMID:37787768
- med20: med20delta (deletion, cell growth assay) PMID:37787768
- cdm1: cdm1delta (deletion, cell growth assay) PMID:37787768
- met6: met6delta (deletion, cell growth assay) PMID:37787768
- SPOM_SPBP4H10.17C: SPBP4H10.17cdelta (deletion, cell growth assay) PMID:23861937
- rps2801: rps2801delta (deletion, cell growth assay) PMID:23861937; rps2801delta (deletion, cell growth assay) PMID:37787768
- apl6: apl6delta (deletion, cell growth assay) PMID:23861937
- ras1 (GTPase Ras1): ras1delta (deletion, cell growth assay) PMID:23861937
- cgi121: cgi121delta (deletion, cell growth assay) PMID:37787768
- uro1: uro1delta (deletion, cell growth assay) PMID:37787768
- ppb1: ppb1delta (deletion, cell growth assay) PMID:41203586; ppb1delta (deletion, cell growth assay) PMID:17287531
- pqr1: pqr1delta (deletion, cell growth assay) PMID:23861937
- elf1: elf1delta (deletion, cell growth assay) PMID:37787768
- myp2: myp2delta (deletion, cell growth assay) PMID:37787768
- cch1 (calcium channel protein Cch1): cch1delta (deletion, cell growth assay) PMID:37787768
- SPOM_SPAC29B12.11C: SPAC29B12.11cdelta (deletion, cell growth assay) PMID:23861937
- caf5: caf5delta (deletion, cell growth assay) PMID:23861937
- pcy1: pcy1delta (deletion, cell growth assay) PMID:37787768
- rps1401: rps1401delta (deletion, cell growth assay) PMID:37787768
- sgf11: sgf11delta (deletion, cell growth assay) PMID:37787768
- ubr11: ubr11delta (deletion, cell growth assay) PMID:23861937
- idn1: idn1delta (deletion, cell growth assay) PMID:37787768
- elp5: elp5delta (deletion, cell growth assay) PMID:37787768
- dsc2: dsc2delta (deletion, cell growth assay) PMID:37787768
- pap1: pap1delta (deletion, cell growth assay) PMID:23861937
- nvj2: nvj2delta (deletion, cell growth assay) PMID:37787768
- SPOM_SPBC83.16C: SPBC83.16cdelta (deletion, cell growth assay) PMID:37787768
- coq12: coq12delta (deletion, cell growth assay) PMID:23861937
- SPOM_SPAC19B12.07C: SPAC19B12.07cdelta (deletion, cell viability assay) PMID:34984977
- the13: the13delta (deletion, cell growth assay) PMID:23861937
- emc6: emc6delta (deletion, cell growth assay) PMID:37787768
- ker1 (DNA-directed RNA polymerase I complex subunit Ker1): ker1delta (deletion, cell growth assay) PMID:37787768
- vac7: vac7delta (deletion, cell growth assay) PMID:37787768
- ubc6: ubc6delta (deletion, cell growth assay) PMID:37787768
- spf1: spf1delta (deletion, cell growth assay) PMID:37787768; spf1delta (deletion, cell growth assay) PMID:23861937
- cmc2: cmc1delta (deletion, cell growth assay) PMID:37787768
- cwf12: cwf12delta (deletion, cell growth assay) PMID:37787768
- snt1: snt1delta (deletion, cell growth assay) PMID:37787768
- mug24: mug24delta (deletion, cell growth assay) PMID:23861937
- efr3 (protein efr3): efr3delta (deletion, cell growth assay) PMID:37787768
- erg28: erg28delta (deletion, cell growth assay) PMID:37787768
- dri1: dri1delta (deletion, cell viability assay) PMID:34984977
- lsm1: lsm1delta (deletion, cell growth assay) PMID:37787768
- csi1: csi1delta (deletion, cell growth assay) PMID:37787768
- dph3: dph3delta (deletion, cell growth assay) PMID:37787768
- SPOM_SPAC12B10.01C: hul6delta (deletion, cell growth assay) PMID:37787768
- def1: def1delta (deletion, cell growth assay) PMID:23861937
- mid1: mid1delta (deletion, cell growth assay) PMID:37787768
- aps3: aps3delta (deletion, cell growth assay) PMID:23861937
- loz1: loz1delta (deletion, cell growth assay) PMID:37787768; loz1delta (deletion, cell growth assay) PMID:23861937
- ada1: ada1delta (deletion, cell growth assay) PMID:37787768
- psg1: psg1delta (deletion, cell growth assay) PMID:37787768
- ppr4: ppr4delta (deletion, cell growth assay) PMID:34984977; ppr4delta (deletion, cell viability assay) PMID:34984977
- SPOM_SPCC736.13 (dehydrogenase): SPCC736.13delta (deletion, cell growth assay) PMID:34984977
- ade4: ade4delta (deletion, cell growth assay) PMID:37787768
- atp7: atp7delta (deletion, cell growth assay) PMID:37787768
- erg5: erg5delta (deletion, cell growth assay) PMID:37787768
- eft202: eft202delta (deletion, cell growth assay) PMID:37787768
- rps2402: rps2402delta (deletion, cell growth assay) PMID:34984977; rps2402delta (deletion, cell viability assay) PMID:34984977
- asn2: asn2delta (deletion, cell growth assay) PMID:23861937
- mug68: mug68delta (deletion, cell growth assay) PMID:23861937
- vps11: vps11delta (deletion, cell growth assay) PMID:37787768
- clp1: clp1delta (deletion, cell growth assay) PMID:37787768
- SPOM_SPBC30D10.14: SPBC30D10.14delta (deletion, cell growth assay) PMID:23861937
- fin1: fin1delta (deletion, cell growth assay) PMID:37787768
- SPOM_SPBC21C3.14C: SPBC21C3.14cdelta (deletion, cell viability assay) PMID:34984977
- elp6: elp6delta (deletion, cell growth assay) PMID:34984977; elp6delta (deletion, cell viability assay) PMID:34984977
- vps38: vps38delta (deletion, cell growth assay) PMID:37787768
- tlc4 (TLC domain-containing protein Tlc4): tlc4delta (deletion, cell viability assay) PMID:34984977
- ace2: ace2delta (deletion, cell growth assay) PMID:37787768
- pan2: pan2delta (deletion, cell growth assay) PMID:37787768
- sro7: sro7delta (deletion, cell growth assay) PMID:37787768
- srb11: srb11delta (deletion, cell growth assay) PMID:37787768
- alg9: alg9delta (deletion, cell growth assay) PMID:37787768
- SPOM_SPCC825.01: SPCC825.01delta (deletion, cell growth assay) PMID:37787768
- tor1: tor1delta (deletion, cell growth assay) PMID:34984977; tor1delta (deletion, cell viability assay) PMID:34984977
- SPOM_SPBC18E5.10: SPBC18E5.10delta (deletion, cell growth assay) PMID:34984977; SPBC18E5.10delta (deletion, cell viability assay) PMID:34984977; SPBC18E5.10delta (deletion, cell growth assay) PMID:37787768
- mkh1 (MEK kinase (MEKK) Mkh1): mkh1delta (deletion, cell growth assay) PMID:37787768
- php5 (CCAAT-binding factor complex histone fold subunit Php5): php5delta (deletion, cell viability assay) PMID:34984977
- pet117: pet117delta (deletion, cell growth assay) PMID:37787768
- dbl2 (DNA recombination protein Dbl2): dbl2delta (deletion, cell growth assay) PMID:34984977; dbl2delta (deletion, cell viability assay) PMID:34984977
- kti12: kti12delta (deletion, cell growth assay) PMID:37787768
- sir1: sir1delta (deletion, cell growth assay) PMID:37787768
- ubx2: ubx2delta (deletion, cell growth assay) PMID:37787768
- vps28: vps28delta (deletion, cell growth assay) PMID:37787768
- rps2601: rps2601delta (deletion, cell growth assay) PMID:37787768
- ckb1: ckb1delta (deletion, cell growth assay) PMID:37787768
- cwf29: cwf29delta (deletion, cell growth assay) PMID:37787768
- dis32: dis32delta (deletion, cell growth assay) PMID:23861937
- pdk1: pdk1delta (deletion, cell growth assay) PMID:37787768
- SPOM_SPAC56E4.03: SPAC56E4.03delta (deletion, cell growth assay) PMID:37787768
- mcs4: mcs4delta (deletion, cell growth assay) PMID:37787768
- cti1: cti1delta (deletion, cell growth assay) PMID:37787768
- pvg2: pvg2delta (deletion, cell growth assay) PMID:37787768
- imp1: imp1delta (deletion, cell growth assay) PMID:37787768; imp1delta (deletion, cell growth assay) PMID:23861937
- SPOM_SPBC365.16: SPBC365.16delta (deletion, cell growth assay) PMID:37787768
- rog1: rog1delta (deletion, cell growth assay) PMID:37787768
- cmp7: cmp7delta (deletion, cell growth assay) PMID:37787768
- SPOM_SPCC594.02C: SPCC594.02cdelta (deletion, cell growth assay) PMID:37787768
- nur1: nur1delta (deletion, cell growth assay) PMID:37787768
- SPOM_SPNCRNA.1559: SPNCRNA.1559+ (wild_type, Overexpression, cell growth assay) PMID:34984977
- rpl3602 (60S ribosomal protein L36): rpl3602delta (deletion, cell growth assay) PMID:37787768
- pof12 (F-box protein Pof12): pof12delta (deletion, cell growth assay) PMID:37787768
- rhn1: rhn1delta (deletion, cell growth assay) PMID:23861937
- gsk31: gsk31delta (deletion, cell growth assay) PMID:37787768
- pik3: pik3delta (deletion, cell growth assay) PMID:37787768
- vps26: vps26delta (deletion, cell growth assay) PMID:37787768; vps26delta (deletion, cell growth assay) PMID:23861937
- bcs1: bcs1delta (deletion, cell growth assay) PMID:37787768
- SPOM_SPAC8F11.08C: SPAC8F11.08cdelta (deletion, cell growth assay) PMID:37787768
- myo1: myo1delta (deletion, cell growth assay) PMID:37787768
- yap18: yap18delta (deletion, cell growth assay) PMID:37787768
- bit61: bit61delta (deletion, cell growth assay) PMID:23861937
- rho3: rho3delta (deletion, cell growth assay) PMID:23861937
- rap1 (telomere-binding protein Rap1): rap1delta (deletion, cell growth assay) PMID:23861937
- SPOM_SPBC1A4.04: SPBC1A4.04delta (deletion, cell growth assay) PMID:37787768
- SPOM_SPAC27E2.01: SPAC27E2.01delta (deletion, cell growth assay) PMID:37787768
- SPOM_SPCC1739.01: SPCC1739.01delta (deletion, cell growth assay) PMID:23861937
- med6: med6delta (deletion, cell growth assay) PMID:37787768
- rsv2: rsv2delta (deletion, cell viability assay) PMID:34984977; rsv2delta (deletion, cell growth assay) PMID:37787768
- rbd2: rbd2delta (deletion, cell growth assay) PMID:37787768
- asc1: asc1delta (deletion, cell growth assay) PMID:37787768
- tps1: tps1delta (deletion, cell growth assay) PMID:37787768
- aal1: aal1+ (wild_type, Overexpression, cell growth assay) PMID:34984977
- sde2: sde2delta (deletion, cell growth assay) PMID:37787768; sde2delta (deletion, cell growth assay) PMID:23861937
- ppa3: ppa3delta (deletion, cell growth assay) PMID:37787768
- igo1: igo1delta (deletion, cell growth assay) PMID:37787768
- arv1: arv1delta (deletion, cell growth assay) PMID:37787768
- slf1: slf1delta (deletion, cell growth assay) PMID:37787768
- dak2: dak2delta (deletion, cell growth assay) PMID:37787768
- met3: met3delta (deletion, cell growth assay) PMID:37787768
- ask1: ask1delta (deletion, cell growth assay) PMID:37787768
- cfr1: cfr1delta (deletion, cell growth assay) PMID:37787768
- pmc3: pmc3delta (deletion, cell growth assay) PMID:37787768
- pun1 (SUR7 family protein): pun1delta (deletion, cell growth assay) PMID:37787768
- alg12: alg12delta (deletion, cell growth assay) PMID:37787768
- rtf2: rtf2delta (deletion, cell growth assay) PMID:37787768
- ptc1: ptc1delta (deletion, cell growth assay) PMID:37787768
- trm5: trm5delta (deletion, cell growth assay) PMID:37787768
- adh1: adh1delta (deletion, cell growth assay) PMID:34984977; adh1delta (deletion, cell viability assay) PMID:34984977; adh1delta (deletion, cell growth assay) PMID:37787768
- pex12: pex12delta (deletion, cell growth assay) PMID:37787768
- nus1: nus1delta (deletion, cell growth assay) PMID:37787768
- SPOM_SPCC777.17C: SPCC777.17cdelta (deletion, cell growth assay) PMID:37787768
- srm1 (spermidine synthase): srm1delta (deletion, cell growth assay) PMID:37787768
- nrm1: nrm1delta (deletion, cell growth assay) PMID:37787768
- iec1 (Ino80 complex subunit Iec1): iec1delta (deletion, cell growth assay) PMID:23861937
- raf1: raf1delta (deletion, cell growth assay) PMID:37787768
- rpl1001: rpl1001delta (deletion, cell growth assay) PMID:37787768
- dep1: dep1delta (deletion, cell growth assay) PMID:37787768; dep1delta (deletion, cell growth assay) PMID:23861937
- knh4: knh4delta (deletion, cell growth assay) PMID:37787768
- sal3: sal3delta (deletion, cell growth assay) PMID:37787768
- fft3: fft3delta (deletion, cell growth assay) PMID:37787768
- pef1: pef1delta (deletion, cell growth assay) PMID:34984977; pef1delta (deletion, cell viability assay) PMID:34984977; pef1delta (deletion, cell growth assay) PMID:37787768
- met8: met8delta (deletion, cell growth assay) PMID:37787768
- rad31: rad31delta (deletion, cell growth assay) PMID:37787768
- rpl2001: rpl2001delta (deletion, cell growth assay) PMID:37787768
- npr2: npr2delta (deletion, cell growth assay) PMID:37787768
- alp31: alp31delta (deletion, cell growth assay) PMID:37787768
- ppk26: pan302delta (deletion, cell growth assay) PMID:37787768
- SPOM_SPAC1782.02C: SPAC1782.02cdelta (deletion, cell growth assay) PMID:37787768
- imp2: imp2-c3 (nucleotide_mutation, Not assayed or wild type, cell growth assay) PMID:41203586; imp2delta (deletion, cell growth assay) PMID:37787768
- vps29: vps29delta (deletion, cell growth assay) PMID:37787768; vps29delta (deletion, cell growth assay) PMID:23861937
- rps401: rps401delta (deletion, cell growth assay) PMID:37787768
